Transcription factor: DEAF1 (DEAF1 transcription factor)
Species: Homo sapiens
Database: ChEA3 tissue library, pancreas
Content: genes co-expressed with the factor in samples of this tissue

Co-expressed genes (300):
HRAS, TSSC4, JMJD8, ZFPL1, MLST8, GPR137, TAF6L, GFER, ANKRD16, RPS6KB2, RNH1, CTU2, MACROD1, MYG1, SIRT3, PARD6A, OTUB1, CHID1, BAD, UBTD1, PTDSS2, MT1B, ZNHIT2, PEX16, PGP,
JMJD4, ECI1, NMRAL1, B3GAT3, ACADS, SNX15, VEGFB, PANO1, ACD, NUBP2, CUEDC2, SAC3D1, MVK, TSPAN4, AIP, LHPP, TMEM222, PUSL1, TMEM121, CTNNBIP1, NPRL3, RP11-107F6.4, ZNRD2, DVL2, RITA1,
ARL2, TKFC, FOXI3, UBOX5, MRPL28, MCRIP2, UBE2J2, SLC25A22, ZNF408, DPH1, PRR14, NDUFS8, THAP3, CHMP1A, CORO1B, WRAP73, NTHL1, APRT, PRR19, TMEM134, CHST14, METTL26, ZNF668, NUDT8, GRK6P1,
SSNA1, ATG4D, NUDT14, EVA1B, TMEM161A, FAM174C, MPG, THOC6, POLR2E, NDUFV1, PTGES2, DAGLB, PMF1, MIMS3P, OGFOD2, SLC25A11, TARBP2, FANCD2OS, GUK1, PAOX, VPS51, RP5-1099D15.1, CHTOP, YIF1A, MOB2,
SCYL1, CHRNB1, DECR2, ADPRS, RP11-324J13.1, TAF10, PUF60, CATSPERZ, CTSF, PEX14, NUDT22, RP11-364L4.1, GALNS, KRT18P40, GRINA, BST1, MCRS1, DCPS, EMC8, ZDHHC24, NOC2LP1, SUGP1, NELFA, FAAP20, NME4,
SIRT2, TUBGCP2, RCE1, TRPT1, MRPS34, HACL2, TM4SF19, TIMCCP1, RP13-395E19.2, GTPBP6, RP11-452G18.2, WDR18, NRL, EIF5AP2, STK32C, BSG, HAGH, BRMS1, LRP3, DYNC2I2, ADRM1, BRSK2, RPP25, ANTKMT, C16orf86,
MAF1, RPL13AP20, MTG2, CYC1, ADISSP, RP11-864I4.1, ATP6V0C, SCAMP4, SPSB2, RP11-1348G14.1, OR7E46P, RBM42, ATG101, TM7SF2, RPS12P23, ARL6IP4, SGTA, YIF1B, TOR2A, BCKDK, EIF3F, E2F4, SGF29, RPSAP19, RELA,
NUDT16L1, RP11-296P7.4, STUB1, AKR7A2, SLC68A1, TYSND1, NOC4L, MED19, CCDC86, FBXO6, MEN1, RPL13, FOXRED1, MED16, GPAA1, DBNDD1, CCS, NECAB3, DXO, CTD-2184D3.1, C1orf35, C19orf47, MCRIP1, TXNRD2, CCDC22,
TMEM80, RP11-534L20.4, PLIN3, MRPL38, DHRS13, SLC66A1, OR10V3P, DOHH, SLC33A2, CD320, PRMT7, MIIP, NOC2L, DUS3L, RP11-122G18.7, RNF126, DPP7, FAM241B, RPL32P28, CTC-232H10.1, SHISA4, FDX1P1, CARHSP1, FIBP, RP11-452G18.1,
DNAJC4, CTC-360G5.8, ORAI1, HPS1, VAC14, NME3, RPUSD3, SPNS1, BOLA1, RHBDD3, TBL3, TLCD3B, TPRA1, PAM16, THOP1, RPS2, RAB1B, SOX12, PEX10, ARMC6, PMVK, GPS1, ZNF511, NSUN5, PPOX,
LA16C-60G3.6, TEX264, C8orf82, RPL31P12, TRAF2, ACOT2, MTX1, B4GALT7, CIB2, AP000797.1, MTG1, IFRD2, RPL7AP73, HPS6, POLRMTP1, PRDX5, WDR24, ZC3H3, ACTL8, EEF1DP6, RTN4RL2, AD000091.3, TMEM151A, TRMT61A, KRT18P19,
PFN1P1, TMEM150A, RPLP2P1, SHISA5, TSR3, FAM3A, SDHAP3, RABGGTA, FUOM, NLRX1, HMGB1P8, AURKAIP1, RPL29P7, RPSAP17, KLC2, RPUSD1, THAP11, SMG9, FBXL9P, LHX2, ABCC6P2, HGH1, SLC2A8, U40455.1, NAGPA
